NOTCH2 (Homo sapiens): relations recorded in curated interaction databases

NOTCH2 interacts with ACE2 (BioGRID) [PMID 37499664]; ADAMTS1 (BioGRID) [PMID 33961781]; ADAMTS15 (BioGRID) [PMID 33961781]; ADAMTS17 (BioGRID) [PMID 33961781]; ADAMTS9 (BioGRID) [PMID 33961781]; AFDN (BioGRID) [PMID 26344197, 34079125]; AGRP (IntAct/BioGRID) [PMID 28514442, 33961781]; ANKRD28 (IntAct/BioGRID) [PMID 23414517, 24255178]; ANKRD44 (IntAct/BioGRID) [PMID 26186194, 28514442, 33961781]; ARF6 (BioGRID) [PMID 34079125]; ARL13B (BioGRID) [PMID 35844135]; ASB14 (BioGRID) [PMID 24337577]; ASPH (BioGRID) [PMID 33961781]; ATG9A (BioGRID) [PMID 34369648]; ATP2A1 (BioGRID) [PMID 34079125]; ATP2A2 (BioGRID) [PMID 26344197]; B3GAT1 (BioGRID) [PMID 34079125]; BET1 (IntAct/BioGRID) [PMID 29568061]; BMPER (BioGRID) [PMID 33961781]; BRICD5 (BioGRID) [PMID 33961781]; C11orf52 (BioGRID) [PMID 34079125]; C9orf163 (BioGRID) [PMID 33961781]; CACNG3 (BioGRID) [PMID 33961781]; CASR (BioGRID) [PMID 17573339]; CAV1 (BioGRID) [PMID 34079125].
NOTCH2 interacts with CBX6 (BioGRID) [PMID 33961781]; CCDC6 (BioGRID) [PMID 32062451]; CCN1 (BioGRID) [PMID 33961781]; CCN6 (BioGRID) [PMID 33961781]; CCNF (BioGRID) [PMID 33729478, 36114006]; CCR2 (IntAct/BioGRID) [PMID 28298427]; CD55 (BioGRID) [PMID 33961781]; CDC42 (BioGRID) [PMID 26344197, 31871319]; CDH1 (BioGRID) [PMID 25468996]; CFC1 (BioGRID) [PMID 33961781]; CFTR (IntAct) [PMID 36012204]; CILP2 (BioGRID) [PMID 33961781]; CKAP4 (BioGRID) [PMID 34079125]; CLDN4 (BioGRID) [PMID 36237976]; CLEC2B (BioGRID) [PMID 33961781]; CNTN1 (BioGRID/HPRD) [PMID 14567914]; CRISPLD1 (BioGRID) [PMID 33961781]; CRKL (IntAct/BioGRID) [PMID 18654987]; CSNK1G1 (IntAct/BioGRID) [PMID 32707033]; CST6 (IntAct/BioGRID) [PMID 25640309]; CUL3 (BioGRID) [PMID 35563538]; CXADR (BioGRID) [PMID 34079125]; DERL1 (BioGRID) [PMID 34079125]; DIRAS3 (BioGRID) [PMID 34079125]; DLK1 (BioGRID) [PMID 33961781].
NOTCH2 interacts with DLL1 (BioGRID/HPRD) [PMID 9244302, 10934472, 10958687, 11346656]; DNAH12 (BioGRID) [PMID 24337577]; DNAJA2 (BioGRID) [PMID 33957083]; DNAJC1 (BioGRID) [PMID 33957083]; DNAJC25 (BioGRID) [PMID 33957083]; DNAJC5 (BioGRID) [PMID 33957083]; DTX1 (HPRD) [PMID 9244302]; DTX2 (BioGRID) [PMID 35198878]; DTX3 (BioGRID) [PMID 31854042]; DTX3L (BioGRID) [PMID 31854042]; DUSP11 (BioGRID) [PMID 33961781]; DYRK1A (BioGRID) [PMID 31024071]; DYRK2 (IntAct/BioGRID) [PMID 32707033]; E4F1 (BioGRID) [PMID 33961781]; EBAG9 (BioGRID) [PMID 34079125]; EDN3 (BioGRID) [PMID 33961781]; EEF2 (BioGRID) [PMID 26344197]; EGFL7 (BioGRID) [PMID 19503073, 33961781]; EGFR (IntAct/BioGRID) [PMID 35384245]; EGLN3 (IntAct/BioGRID) [PMID 26972000]; ELOVL5 (BioGRID) [PMID 34079125]; ELSPBP1 (BioGRID) [PMID 33961781]; EMD (BioGRID) [PMID 34079125]; EMILIN2 (BioGRID) [PMID 33961781]; EPB41L4A (BioGRID) [PMID 34079125].
NOTCH2 interacts with EPHA4 (IntAct/BioGRID) [PMID 35384245]; EPHA5 (IntAct/BioGRID) [PMID 35384245]; EPHA7 (IntAct/BioGRID) [PMID 35384245]; EPHB2 (IntAct/BioGRID) [PMID 35384245]; EPSTI1 (IntAct/BioGRID) [PMID 25640309]; ERGIC1 (BioGRID) [PMID 34079125]; ESR2 (BioGRID) [PMID 29509190]; EZR (IntAct/BioGRID) [PMID 29568061, 34079125]; FBLN1 (BioGRID) [PMID 33961781]; FBN2 (BioGRID) [PMID 33961781]; FBXL17 (BioGRID) [PMID 27234298]; FBXO2 (BioGRID) [PMID 33961781]; FBXW7 (BioGRID) [PMID 31285543]; FCER2 (BioGRID) [PMID 35699595]; FGFR4 (IntAct/BioGRID) [PMID 35384245]; FIZ1 (BioGRID) [PMID 33961781]; FLOT1 (BioGRID) [PMID 34079125]; FLT4 (IntAct/BioGRID) [PMID 35384245]; FOXD4L6 (BioGRID) [PMID 33961781]; GARRE1 (BioGRID) [PMID 29395067]; GJA1 (BioGRID) [PMID 34079125]; GJD3 (BioGRID) [PMID 34079125]; GLI4 (BioGRID) [PMID 33961781]; GOLM1 (IntAct) [PMID 27569582]; GREM2 (BioGRID) [PMID 33961781].
NOTCH2 interacts with GRN (BioGRID) [PMID 33961781]; GSK3B (BioGRID/HPRD) [PMID 12794074]; HIF1AN (IntAct/BioGRID) [PMID 26972000]; HNRNPL (BioGRID) [PMID 28611215]; HSCB (IntAct/BioGRID) [PMID 28380382]; HSD17B11 (BioGRID) [PMID 34079125]; HSD3B7 (BioGRID) [PMID 34079125]; HSPA5 (BioGRID) [PMID 33961781]; IGFBP4 (BioGRID) [PMID 33961781]; IGFL3 (BioGRID) [PMID 33961781]; IGSF5 (BioGRID) [PMID 33961781]; IL13RA2 (IntAct/BioGRID) [PMID 25640309]; IL24 (IntAct/BioGRID) [PMID 25640309]; INHBE (BioGRID) [PMID 33961781]; ITIH5 (IntAct/BioGRID) [PMID 25640309]; JAG1 (BioGRID/HPRD) [PMID 10551863, 10934472, 10958687, 11346656]; JAG2 (BioGRID/HPRD) [PMID 10958687, 18458347]; KCNJ2 (IntAct) [PMID 32541000]; KLK5 (IntAct/BioGRID) [PMID 25640309]; KRAS (IntAct/BioGRID) [PMID 30194290, 34079125]; LAMB2 (BioGRID) [PMID 33961781]; LAMP1 (IntAct/BioGRID) [PMID 29568061, 34079125]; LAMP2 (BioGRID) [PMID 34079125]; LAMP3 (BioGRID) [PMID 34079125]; LAMTOR1 (BioGRID) [PMID 34079125].
NOTCH2 interacts with LATS1 (BioGRID) [PMID 34079125]; LATS2 (BioGRID) [PMID 24255178]; LCK (BioGRID) [PMID 34079125]; LFNG (HPRD) [PMID 11346656]; LGALS1 (BioGRID) [PMID 33961781]; LMAN1 (BioGRID) [PMID 34079125]; LRATD2 (IntAct/BioGRID) [PMID 25640309]; LRRC59 (BioGRID) [PMID 34079125]; LRRIQ1 (IntAct/BioGRID) [PMID 28514442, 33961781]; LTBP1 (BioGRID) [PMID 33961781]; LTBP4 (BioGRID) [PMID 33961781]; LTK (IntAct/BioGRID) [PMID 35384245]; LYN (BioGRID) [PMID 34079125]; LYPD1 (BioGRID) [PMID 33961781]; MAML1 (BioGRID/HPRD) [PMID 11101851]; MAML2 (HPRD) [PMID 12370315, 19995916, 20361945]; MARCHF1 (BioGRID) [PMID 33961781]; MARCHF2 (BioGRID) [PMID 32614325]; MARCHF3 (BioGRID) [PMID 32614325]; MARCHF8 (BioGRID) [PMID 32614325]; MARCKS (BioGRID) [PMID 34079125]; MAZ (BioGRID) [PMID 33961781]; MDK (BioGRID) [PMID 33961781]; MFNG (HPRD) [PMID 11346656]; MKRN2 (BioGRID) [PMID 32460013].
NOTCH2 interacts with MRPS12 (BioGRID) [PMID 33961781]; MSN (BioGRID) [PMID 26344197]; MTA3 (IntAct/BioGRID) [PMID 25640309]; MYNN (BioGRID) [PMID 33961781]; MYOC (BioGRID/HPRD) [PMID 16289162]; NDNF (BioGRID) [PMID 33961781]; NDUFV1 (BioGRID) [PMID 22939629]; NDUFV2 (BioGRID) [PMID 22939629]; NOTCH1 (IntAct/BioGRID) [PMID 23022380]; NOTCH3 (BioGRID) [PMID 33961781]; NPNT (BioGRID) [PMID 33961781]; NR2C2 (BioGRID) [PMID 30463901]; NRAS (IntAct/BioGRID) [PMID 30194290, 30639242]; NTN1 (BioGRID) [PMID 33961781]; NTN5 (BioGRID) [PMID 33961781]; NTRK2 (IntAct/BioGRID) [PMID 35384245]; NTRK3 (IntAct/BioGRID) [PMID 35384245]; OBSL1 (BioGRID) [PMID 33961781]; OCLN (BioGRID) [PMID 34079125]; PANX1 (BioGRID) [PMID 34079125]; PARD3 (BioGRID) [PMID 34079125]; PATZ1 (BioGRID) [PMID 33961781]; PCDH7 (BioGRID) [PMID 36762613]; PCM1 (BioGRID) [PMID 32062451]; PCMT1 (BioGRID) [PMID 22939629].
NOTCH2 interacts with PDIA6 (BioGRID) [PMID 26344197]; PIGH (BioGRID) [PMID 33961781]; PIGR (BioGRID) [PMID 34638806]; PKHD1 (BioGRID) [PMID 34079125]; PLAT (BioGRID) [PMID 33961781]; PLAUR (BioGRID) [PMID 22939629]; POLRMT (BioGRID) [PMID 33961781]; PPP1R12B (BioGRID) [PMID 33961781]; PRC1 (BioGRID) [PMID 31586073]; PRG2 (BioGRID) [PMID 33961781]; PRG3 (BioGRID) [PMID 33961781]; PRSS12 (BioGRID) [PMID 33961781]; PSEN1 (HPRD) [PMID 11518718, 19723764]; PSEN2 (HPRD) [PMID 11090127, 11518718, 11544033, 20361945]; PSMB1 (BioGRID) [PMID 22939629]; PSMC3IP (IntAct/BioGRID) [PMID 25640309]; PTPN11 (IntAct) [PMID 35384245]; PTPRA (BioGRID) [PMID 32062451]; PXDN (BioGRID) [PMID 33961781]; RAB11A (BioGRID) [PMID 34079125, 37232246]; RAB11FIP1 (BioGRID) [PMID 34638806]; RAB25 (BioGRID) [PMID 37232246]; RAB2A (BioGRID) [PMID 34079125]; RAB35 (BioGRID) [PMID 34079125]; RAB3B (BioGRID) [PMID 34079125].
NOTCH2 interacts with RAB4A (BioGRID) [PMID 34079125]; RAB5A (BioGRID) [PMID 34079125]; RAB5C (BioGRID) [PMID 34079125]; RAB7A (BioGRID) [PMID 34432599]; RAB9A (BioGRID) [PMID 34079125]; RABGGTB (IntAct/BioGRID) [PMID 26186194, 28514442, 33961781]; RAC1 (BioGRID) [PMID 31871319]; RAC2 (BioGRID) [PMID 31871319]; RAC3 (BioGRID) [PMID 31871319]; RBAK (BioGRID) [PMID 33961781]; RBPJ (IntAct/BioGRID/HPRD) [PMID 9032325, 11518718, 25609649, 26186194, 26496610, 28514442 and 1 more]; RDX (BioGRID) [PMID 26344197]; REPIN1 (BioGRID) [PMID 33961781]; RET (BioGRID) [PMID 32062451]; RHBDD1 (BioGRID) [PMID 31177093]; RHBDF2 (BioGRID) [PMID 31177093]; RHOA (BioGRID) [PMID 31871319]; RHOB (BioGRID) [PMID 31871319, 34079125]; RHOC (BioGRID) [PMID 31871319]; RHOD (BioGRID) [PMID 31871319]; RHOF (BioGRID) [PMID 31871319]; RHOG (BioGRID) [PMID 31871319]; RHOH (BioGRID) [PMID 31871319]; RHOJ (BioGRID) [PMID 31871319]; RHOQ (BioGRID) [PMID 31871319].
NOTCH2 interacts with RHOU (BioGRID) [PMID 31871319]; RHOV (BioGRID) [PMID 31871319]; RNASE4 (BioGRID) [PMID 33961781]; RND1 (BioGRID) [PMID 31871319]; RND2 (BioGRID) [PMID 31871319]; RND3 (BioGRID) [PMID 31871319]; RNF149 (BioGRID) [PMID 33961781]; RNF4 (BioGRID) [PMID 29180619]; ROR1 (IntAct/BioGRID) [PMID 35384245]; ROR2 (IntAct/BioGRID) [PMID 35384245]; RPL10 (BioGRID) [PMID 33961781]; RPL17 (BioGRID) [PMID 33961781]; RPL23 (BioGRID) [PMID 33961781]; RPL24 (BioGRID) [PMID 33961781]; RPL36AL (BioGRID) [PMID 33961781]; RPN1 (BioGRID) [PMID 34079125]; RPS2 (BioGRID) [PMID 33961781]; RPS23 (BioGRID) [PMID 33961781]; RPS26 (BioGRID) [PMID 33961781]; RPS26P11 (BioGRID) [PMID 33961781]; RPS27A (BioGRID) [PMID 33961781]; RPS4X (BioGRID) [PMID 33961781]; RPS6KA2 (BioGRID) [PMID 31678930]; RPUSD4 (BioGRID) [PMID 33961781]; SCAMP2 (HPRD) [PMID 12370315].
NOTCH2 interacts with SCARF2 (BioGRID) [PMID 33961781]; SEC24C (BioGRID) [PMID 22939629]; SEC61B (BioGRID) [PMID 32788342, 34079125]; SEC62 (BioGRID) [PMID 34079125]; SENP5 (BioGRID) [PMID 33961781]; SHANK3 (IntAct/BioGRID) [PMID 21653829]; SIN3A (BioGRID) [PMID 22939629]; SLIT2 (BioGRID) [PMID 33961781]; SLURP1 (BioGRID) [PMID 33961781]; SMAD1 (BIND/IntAct/BioGRID/HPRD) [PMID 15231748]; SMAP2 (BioGRID) [PMID 29395067]; SMOC1 (BioGRID) [PMID 33961781]; SP1 (BioGRID) [PMID 33961781]; SP2 (BioGRID) [PMID 33961781]; SPEN (BioGRID) [PMID 22939629]; ST14 (IntAct/BioGRID) [PMID 25640309, 33961781]; ST7 (BioGRID) [PMID 29395067]; STX4 (BioGRID) [PMID 34079125]; STX6 (BioGRID) [PMID 34079125]; STX7 (BioGRID) [PMID 34079125]; STYK1 (IntAct/BioGRID) [PMID 35384245]; SULF1 (BioGRID) [PMID 33961781]; SULF2 (BioGRID) [PMID 33961781]; SUPT3H (BioGRID) [PMID 33961781]; SYNE3 (BioGRID) [PMID 34079125].
NOTCH2 interacts with TAF5L (BioGRID) [PMID 33961781]; TAX1BP1 (BioGRID) [PMID 33545068]; TGOLN2 (IntAct/BioGRID) [PMID 29568061, 35696571]; THAP12 (BioGRID) [PMID 33961781]; TIMP3 (BioGRID) [PMID 33961781]; TJP1 (BioGRID) [PMID 22939629]; TMEM106B (BioGRID) [PMID 33545068]; TMEM17 (IntAct/BioGRID) [PMID 26638075]; TMEM9B (BioGRID) [PMID 33961781]; TMPO (BioGRID) [PMID 34079125]; TMPRSS11B (BioGRID) [PMID 34709727]; TMT1A (BioGRID) [PMID 34079125]; TOP3B (BioGRID) [PMID 35748872]; TRIM37 (BioGRID) [PMID 32908313]; TRIM66 (BioGRID) [PMID 31753913]; UBA52 (BioGRID) [PMID 33961781]; UBB (BioGRID) [PMID 33961781]; UBC (BioGRID) [PMID 33961781]; USP53 (BioGRID) [PMID 35654790]; VASN (IntAct/BioGRID) [PMID 28514442, 33961781]; VEZF1 (BioGRID) [PMID 33961781]; VIRMA (BioGRID) [PMID 29507755]; WNT10A (BioGRID) [PMID 33961781]; WNT10B (BioGRID) [PMID 33961781]; WNT2 (BioGRID) [PMID 33961781].
NOTCH2 interacts with WNT3A (BioGRID) [PMID 33961781]; WNT5A (BioGRID) [PMID 33961781]; XXYLT1 (BioGRID) [PMID 33961781]; YWHAG (IntAct/BioGRID) [PMID 36931259]; YWHAH (IntAct/BioGRID) [PMID 36931259]; ZBTB17 (BioGRID) [PMID 33961781]; ZBTB21 (BioGRID) [PMID 33961781]; ZBTB24 (BioGRID) [PMID 33961781]; ZBTB33 (BioGRID) [PMID 33961781]; ZBTB39 (BioGRID) [PMID 33961781]; ZBTB44 (BioGRID) [PMID 33961781]; ZBTB45 (BioGRID) [PMID 33961781]; ZBTB48 (BioGRID) [PMID 33961781]; ZBTB9 (BioGRID) [PMID 33961781]; ZC3H3 (BioGRID) [PMID 33961781]; ZFP41 (IntAct/BioGRID) [PMID 26186194, 28514442, 33961781]; ZFP64 (BioGRID) [PMID 33961781]; ZFP91 (BioGRID) [PMID 33961781]; ZFPL1 (BioGRID) [PMID 34079125]; ZKSCAN1 (BioGRID) [PMID 33961781]; ZKSCAN2 (BioGRID) [PMID 33961781]; ZKSCAN8 (BioGRID) [PMID 33961781]; ZMYND8 (BioGRID) [PMID 33961781]; ZNF107 (BioGRID) [PMID 33961781]; ZNF121 (BioGRID) [PMID 33961781].
NOTCH2 interacts with ZNF136 (BioGRID) [PMID 33961781]; ZNF142 (BioGRID) [PMID 33961781]; ZNF146 (BioGRID) [PMID 33961781]; ZNF189 (BioGRID) [PMID 33961781]; ZNF219 (BioGRID) [PMID 33961781]; ZNF235 (BioGRID) [PMID 33961781]; ZNF253 (BioGRID) [PMID 33961781]; ZNF260 (BioGRID) [PMID 33961781]; ZNF263 (BioGRID) [PMID 33961781]; ZNF275 (BioGRID) [PMID 33961781]; ZNF276 (BioGRID) [PMID 33961781]; ZNF282 (BioGRID) [PMID 33961781]; ZNF316 (BioGRID) [PMID 33961781]; ZNF317 (BioGRID) [PMID 33961781]; ZNF32 (BioGRID) [PMID 33961781]; ZNF320 (BioGRID) [PMID 33961781]; ZNF324 (BioGRID) [PMID 33961781]; ZNF324B (BioGRID) [PMID 33961781]; ZNF335 (BioGRID) [PMID 33961781]; ZNF341 (BioGRID) [PMID 33961781]; ZNF358 (BioGRID) [PMID 33961781]; ZNF362 (BioGRID) [PMID 33961781]; ZNF397 (BioGRID) [PMID 33961781]; ZNF398 (BioGRID) [PMID 33961781]; ZNF407 (BioGRID) [PMID 33961781].
NOTCH2 interacts with ZNF408 (BioGRID) [PMID 33961781]; ZNF417 (BioGRID) [PMID 33961781]; ZNF419 (BioGRID) [PMID 33961781]; ZNF430 (BioGRID) [PMID 33961781]; ZNF431 (BioGRID) [PMID 33961781]; ZNF444 (BioGRID) [PMID 33961781]; ZNF445 (BioGRID) [PMID 33961781]; ZNF446 (BioGRID) [PMID 33961781]; ZNF460 (BioGRID) [PMID 33961781]; ZNF48 (BioGRID) [PMID 33961781]; ZNF480 (BioGRID) [PMID 33961781]; ZNF483 (BioGRID) [PMID 33961781]; ZNF490 (BioGRID) [PMID 33961781]; ZNF497 (BioGRID) [PMID 33961781]; ZNF512 (BioGRID) [PMID 33961781]; ZNF518A (BioGRID) [PMID 33961781]; ZNF526 (BioGRID) [PMID 33961781]; ZNF555 (BioGRID) [PMID 33961781]; ZNF574 (BioGRID) [PMID 33961781]; ZNF579 (BioGRID) [PMID 33961781]; ZNF587B (BioGRID) [PMID 33961781]; ZNF592 (BioGRID) [PMID 33961781]; ZNF594 (BioGRID) [PMID 33961781]; ZNF598 (BioGRID) [PMID 28685749]; ZNF611 (BioGRID) [PMID 33961781].
NOTCH2 interacts with ZNF623 (BioGRID) [PMID 33961781]; ZNF624 (BioGRID) [PMID 33961781]; ZNF627 (BioGRID) [PMID 33961781]; ZNF628 (BioGRID) [PMID 33961781]; ZNF629 (BioGRID) [PMID 33961781]; ZNF646 (BioGRID) [PMID 33961781]; ZNF649 (BioGRID) [PMID 33961781]; ZNF664 (BioGRID) [PMID 33961781]; ZNF668 (BioGRID) [PMID 33961781]; ZNF672 (BioGRID) [PMID 33961781]; ZNF687 (BioGRID) [PMID 33961781]; ZNF689 (BioGRID) [PMID 33961781]; ZNF696 (BioGRID) [PMID 33961781]; ZNF7 (BioGRID) [PMID 33961781]; ZNF707 (BioGRID) [PMID 33961781]; ZNF708 (BioGRID) [PMID 33961781]; ZNF709 (BioGRID) [PMID 33961781]; ZNF724 (BioGRID) [PMID 33961781]; ZNF746 (BioGRID) [PMID 33961781]; ZNF747 (BioGRID) [PMID 33961781]; ZNF761 (BioGRID) [PMID 33961781]; ZNF765 (BioGRID) [PMID 33961781]; ZNF766 (BioGRID) [PMID 33961781]; ZNF768 (BioGRID) [PMID 33961781]; ZNF771 (BioGRID) [PMID 33961781].
NOTCH2 interacts with ZNF775 (BioGRID) [PMID 33961781]; ZNF777 (BioGRID) [PMID 33961781]; ZNF780A (BioGRID) [PMID 33961781]; ZNF783 (BioGRID) [PMID 33961781]; ZNF787 (BioGRID) [PMID 33961781]; ZNF791 (BioGRID) [PMID 33961781]; ZNF8 (BIND) [PMID 15231748]; ZNF813 (BioGRID) [PMID 33961781]; ZNF823 (BioGRID) [PMID 33961781]; ZNF865 (BioGRID) [PMID 33961781]; ZNF888 (BioGRID) [PMID 33961781]; ZNF92 (BioGRID) [PMID 33961781]; ZSCAN2 (BioGRID) [PMID 33961781]; ZSCAN21 (BioGRID) [PMID 33961781]; ZSCAN25 (BioGRID) [PMID 33961781]; ZSCAN26 (BioGRID) [PMID 33961781]; ZXDC (BioGRID) [PMID 33961781]; ZYX (BioGRID) [PMID 34079125].
NOTCH2 is in a complex with DLL1 (CORUM) [PMID 9244302]; MAML3 (CORUM) [PMID 12370315].